Disease: Lip Neoplasms
Species: Homo sapiens
Database: Rat Genome Database disease ontology annotations
Description: Tumors or cancer of the LIP.
Identifier: DOID:9007400
Synonyms: Lip Neoplasm
Parent terms: is a Mouth Neoplasms; is a lip disease
Child terms with annotated genes: lip cancer (1)
Evidence codes: IEP expression pattern

Genes annotated directly (2):
- CDKN1A (cyclin dependent kinase inhibitor 1A): IEP PMID:17238970
- TP53 (tumor protein p53): IEP PMID:17238970

Further genes annotated to more specific terms (1):
- IL10 (interleukin 10)
